Gene list: PMC5397778 F2
Species: Homo sapiens
Database: Enrichr library PFOCR Pathways 2023
Study: PMC5397778
Set type: genes read from a pathway figure of a published paper
Resource: https://pfocr.wikipathways.org/

Genes (9):
- BOC (BOC cell adhesion associated, oncogene regulated)
- GPR161 (G protein-coupled receptor 161)
- GSK3B (glycogen synthase kinase 3 beta)
- SUFU (SUFU negative regulator of hedgehog signaling)
- HHIP (hedgehog interacting protein)
- GLI3 (GLI family zinc finger 3)
- GAS1 (growth arrest specific 1)
- GLI2 (GLI family zinc finger 2)
- SMO (smoothened, frizzled class receptor)
